Organism: Sus scrofa
Source: Gene Ontology annotations
Aspect: biological process
Evidence codes: IBA biological aspect of ancestor; IEA electronic annotation

Genes annotated directly (4):
- A0A8W4FHP1: involved in, IBA
- ADAM8 (ADAM metallopeptidase domain 8): involved in, IEA
- LOC102166402 (Xg glycoprotein (Xg blood group)): involved in, IBA
- MDK (midkine): involved in, IEA

GO term: positive regulation of neutrophil extravasation
Any process that activates or increases the frequency, rate or extent of neutrophil extravasation.
Identifier: GO:2000391
Parent terms: is a positive regulation of cellular extravasation; is a positive regulation of neutrophil migration; is a regulation of neutrophil extravasation
Regulates: positively regulates neutrophil extravasation
